GO term: U2-type prespliceosome assembly
Species: Rattus norvegicus
Database: Gene Ontology annotations
Description: The aggregation, arrangement and bonding together of a set of components to form an U2-type prespliceosome.
Identifier: GO:1903241
Synonyms: major prespliceosome assembly; major prespliceosome formation; U2-type prespliceosome formation
Parent terms: is a spliceosomal complex assembly
Aspect: biological process
Evidence codes: IBA biological aspect of ancestor; IEA electronic annotation; ISO sequence orthology; ISS sequence or structural similarity

Genes annotated directly (6):
- Ddx42 (DEAD-box helicase 42): involved in, ISO
- Ddx46 (DEAD-box helicase 46): involved in, ISS; ISO
- Htatsf1 (HIV-1 Tat specific factor 1): involved in, IBA; IEA; ISO
- Sf3a1 (splicing factor 3A subunit 1): involved in, IEA; ISO
- Sf3a2 (splicing factor 3A subunit 2): involved in, ISS; IBA; IEA; ISO
- Sf3a3 (splicing factor 3a, subunit 3): involved in, ISO
